Transcription factor: Pgr (progesterone receptor)
Species: Rattus norvegicus
Database: TransmiR v3, ChIP-seq

Level 1: binding at a predicted promoter (4):
rno-mir-760, rno-mir-3084a-4, rno-mir-6333, rno-mir-3084a-2

Level 2: binding at a promoter supported by high-throughput data (1):
rno-mir-21
